Organism: Danio rerio
Source: ZFIN single-gene phenotypes, by affected structure or process
Aspect: zebrafish anatomy

Genes whose perturbation gives this phenotype (64):
- specc1 (sperm antigen with calponin homology and coiled-coil domains 1): (decreased size) WT + MO1-specc1 ZDB-PUB-110629-38
- dlx2a (distal-less homeobox 2a): (deformed) WT + MO2-dlx2a ZDB-PUB-071227-20
- foxe1 (forkhead box E1): (malformed) WT + MO1-foxe1 ZDB-PUB-090616-16; (decreased length) WT + MO1-foxe1 ZDB-PUB-090616-16
- lit: (mislocalised posteriorly) lit<m433/m433> (AB) ZDB-PUB-970210-31; (decreased size) lit<m433/m433> (AB) ZDB-PUB-970210-31; (decreased size) lit<m181/m181> (AB) ZDB-PUB-970210-31; 1 more
- emx2 (empty spiracles homeobox 2): (has extra parts of type joint) emx2<el586/el586> ZDB-PUB-170715-7
- cyp26b1 (cytochrome P450 family 26 subfamily B member 1): (composition) WT + MO5-cyp26b1 ZDB-PUB-081022-35; (composition) cyp26b1<ti230g/ti230g> ZDB-PUB-081022-35
- tshz2 (teashirt zinc finger homeobox 2): (malformed) WT + MO2-tshz2 ZDB-PUB-130416-20; (malformed) WT + MO1-tshz2 ZDB-PUB-130416-20
- edn1 (endothelin 1): (increased width) edn1<tf216b/tf216b> ZDB-PUB-970210-30; (aplastic) edn1<tf216b/tf216b> (AB) ZDB-PUB-130711-1; (fused with ceratohyal cartilage) edn1<tf216b/tf216b> ZDB-PUB-000824-27
- fsta (follistatin a): (fused with interhyal cartilage) fsta<el624/el624> ZDB-PUB-170715-7
- foxd3 (forkhead box D3): (decreased size) foxd3<m188/m188> (AB) ZDB-PUB-970210-31; (malformed) foxd3<ct110aRGt/ct110aRGt> ZDB-PUB-121220-10; (decreased size) foxd3<ct110aRGt/ct110aRGt> ZDB-PUB-121220-10
- itga5 (integrin subunit alpha 5): (decreased size) itga5<tbfe1/tbfe1> (AB/TU) ZDB-PUB-220623-10
- hdac1 (histone deacetylase 1): (absent) y1Tg + MO1-hdac1 ZDB-PUB-040920-6; (absent) hdac1<hi1618Tg/hi1618Tg> ZDB-PUB-040920-6
- chn: (absent) chn<b146> (AB) ZDB-PUB-961014-987
- irx7 (iroquois homeobox 7): (fused with interhyal cartilage) irx7<el538/el538> ZDB-PUB-151112-6
- pbx4 (pre-B-cell leukemia transcription factor 4): (decreased size) pbx4<b557/b557> ZDB-PUB-011109-11
- nolc1 (nucleolar and coiled-body phosphoprotein 1): (decreased size) WT + MO1-nolc1 + MO2-nolc1 ZDB-PUB-120202-16; (decreased length) WT + MO3-nolc1 ZDB-PUB-190309-6
- pappa2 (pappalysin 2): (absent) WT + MO2-pappa2 + MO4-tp53 ZDB-PUB-140923-23; (absent) WT + MO3-pappa2 + MO4-tp53 ZDB-PUB-140923-23; (decreased size) WT + MO3-pappa2 + MO4-tp53 ZDB-PUB-140923-23; 3 more
- disp1 (dispatched RND transporter family member 1): (malformed) disp1<tm15a/tm15a> ZDB-PUB-091215-20
- itga8 (integrin subunit alpha 8): (fused with ceratohyal cartilage) itga8<oz6/+>; itga8<b1161/+> ZDB-PUB-160608-1; (fused with ceratohyal cartilage) itga8<oz6/oz6> (AB) ZDB-PUB-160608-1; (fused with ceratohyal cartilage) itga8<oz6/+>; itga8<oz7/+> (AB) ZDB-PUB-160608-1; 2 more
- fras1 (Fraser extracellular matrix complex subunit 1): (fused with ceratohyal cartilage) fras1<te262d/te262d> (AB) ZDB-PUB-160608-1
- dlx1a (distal-less homeobox 1a): (deformed) WT + MO1-dlx1a ZDB-PUB-071227-20
- kat6a (lysine acetyltransferase 6A): (malformed) WT + MO1-kat6a + MO2-kat6a + MO3-kat6a ZDB-PUB-040510-4; (malformed) kat6a<b719/b719> (AB) ZDB-PUB-040510-4
- bil: (decreased size) bil<m429/m429> (AB) ZDB-PUB-970210-31
- dmrt2b (doublesex and mab-3 related transcription factor 2b): (decreased size) TU + MO3-dmrt2b ZDB-PUB-181021-1; (morphology) TU + MO3-dmrt2b ZDB-PUB-181021-1; (morphology) dmrt2b<ioz21/ioz21> (TU) ZDB-PUB-181021-1; 1 more
- fgf3 (fibroblast growth factor 3): (hypoplastic) WT + MO1-fgf3 ZDB-PUB-030425-24
- ptch2 (patched 2): (ossified) ptch2<hu1602/hu1602> ZDB-PUB-091120-45; (physical object quality) ptch2<hu1602/hu1602> ZDB-PUB-091120-45
- runx3 (RUNX family transcription factor 3): (aplastic) WT + MO1-runx3 ZDB-PUB-121206-47
- vgll2a (vestigial-like family member 2a): (hypoplastic) WT + MO2-vgll2a ZDB-PUB-110713-55
- acvr2aa (activin A receptor type 2Aa): (structure) WT + MO1-acvr2aa ZDB-PUB-050701-3
- smarcal1 (SWI/SNF related, matrix associated, actin dependent regulator of chromatin, subfamily a-like 1): (decreased size) AB + MO1-smarcal1 ZDB-PUB-100105-21
- sox9b (SRY-box transcription factor 9b): (decreased size) WT + MO2-sox9b + MO3-sox9b ZDB-PUB-050209-1
- tfap2e (transcription factor AP-2 epsilon): (morphology) AB/TL + MO2-tfap2e ZDB-PUB-250109-32; (morphology) AB/TL + MO3-tfap2e ZDB-PUB-250109-32
- ece1 (endothelin converting enzyme 1): (hypoplastic) WT + MO1-ece1 + MO4-tp53 ZDB-PUB-170122-1
- kat2b (lysine acetyltransferase 2B): (decreased size) kat2b<co1008/co1008> (AB) ZDB-PUB-181115-3
- cnbpa (CCHC-type zinc finger, nucleic acid binding protein a): (decreased size) WT + MO2-cnbpa ZDB-PUB-111027-14
- ptch1 (patched 1): (physical object quality) ptch1<tj222/tj222> ZDB-PUB-091120-45
- ccn6 (cellular communication network factor 6): (shape) WT + MO1-ccn6 ZDB-PUB-070912-4; (shape) AB + MO2-ccn6 ZDB-PUB-070912-4
- mynn (myoneurin): (absence of anatomical entity) mynn<ioz054Gt/ioz054Gt> ZDB-PUB-220622-19
- jag1b (jagged canonical Notch ligand 1b): (deformed) jag1b<b1105/b1105> ZDB-PUB-100504-15; (malformed) WT + MO3-jag1b ZDB-PUB-121005-12; (malformed) jag1b<b1105/b1105> ZDB-PUB-220401-15
- brpf1 (bromodomain and PHD finger containing, 1): (shape) brpf1<b943/b943> ZDB-PUB-080515-4; (shape) brpf1<t25114/t25114> ZDB-PUB-080515-4; (shape) WT + MO1-brpf1 ZDB-PUB-080515-4; 1 more
- tfap2a (transcription factor AP-2 alpha): (decreased size) tfap2a<m610/m610> (AB) ZDB-PUB-970210-31; (decreased size) tfap2a<m780/m780> (AB) ZDB-PUB-970210-31; (decreased size) tfap2a<ts213/ts213> ZDB-PUB-970210-29
- nkx2-5 (NK2 homeobox 5): (hypoplastic) WT + MO2-nkx2.5 ZDB-PUB-170122-1; (hypoplastic) WT + MO2-nkx2.5 + MO4-tp53 ZDB-PUB-170122-1
- l1camb (L1 cell adhesion molecule, paralog b): (malformed) WT + MO2-l1camb ZDB-PUB-101122-3
- tgfb3 (transforming growth factor, beta 3): (hypoplastic) SING + MO1-tgfb3 + MO2-tgfb3 ZDB-PUB-100427-5; (hypoplastic) SING + MO2-tgfb3 ZDB-PUB-100427-5; (hypoplastic) SING + MO3-tgfb3 ZDB-PUB-100427-5; 1 more
- plcb3 (phospholipase C, beta 3 (phosphatidylinositol-specific)): (decreased size) plcb3<th210/th210> (AB) ZDB-PUB-070210-22; (decreased size) AB + MO1-plcb3 + MO2-plcb3 ZDB-PUB-070210-22; (decreased size) plcb3<th210/+> (AB) ZDB-PUB-070210-22; 4 more
- ednrab (endothelin receptor type Ab): (dorsal region fused with ceratohyal cartilage ventral region) WT + MO1-ednrab ZDB-PUB-061229-1
- olfm1a (olfactomedin 1a): (aplastic) WT + MO1-olfm1a ZDB-PUB-080801-19
- ostn (osteocrin): (decreased length) ostn<ncv105/ncv105> ZDB-PUB-161221-8
- notch2 (notch receptor 2): (deformed) WT + MO1-notch2 ZDB-PUB-100504-15; (elongated) WT + MO1-notch2 ZDB-PUB-100504-15
- egr1 (early growth response 1): (malformed) WT + MO3-egr1 ZDB-PUB-121206-47; (malformed) WT + MO4-egr1 ZDB-PUB-121206-47
- ric1 (RIC1 homolog, RAB6A GEF complex partner 1): (shortened) ric1<m641/m641>; nu12Tg; zf3158Tg (AB) ZDB-PUB-200115-5; (malformed) ric1<m641/m641>; nu12Tg; zf3158Tg (AB) ZDB-PUB-200115-5; (foramen collapsed) ric1<m641/m641>; nu12Tg; zf3158Tg (AB) ZDB-PUB-200115-5; 9 more
- sox9a (SRY-box transcription factor 9a): (aplastic) sox9a<tw37/tw37> + MO2-sox9a + MO3-sox9a ZDB-PUB-021030-1; (decreased size) WT + MO2-sox9a + MO3-sox9a ZDB-PUB-021030-1; (aplastic) sox9a<tw37/tw37> ZDB-PUB-021030-1; 5 more
- aldh1a2 (aldehyde dehydrogenase 1 family, member A2): (decreased size) aldh1a2<i26/i26> ZDB-PUB-011002-4
- nup62l (nucleoporin 62 like): (absent) nup62l<zf3224/zf3224> (AB) ZDB-PUB-190908-1
- mmachc (metabolism of cobalamin associated C): (chondrocyte disorganized) mmachc<hg13/hg13>; zf678Tg ZDB-PUB-230512-41; (nucleus disorganized) mmachc<hg13/hg13>; zf678Tg ZDB-PUB-230512-41
- foxl1 (forkhead box L1): (decreased size) WT + MO1-foxl1 ZDB-PUB-061222-15; (decreased size) foxl1<nfl1/nfl1> (AB) ZDB-PUB-220728-10
- gfpt1 (glutamine--fructose-6-phosphate transaminase 1): (disorganized) gfpt1<j23e1/j23e1> (SJD/C32) ZDB-PUB-070625-3
- barx1 (BARX homeobox 1): (decreased size) barx1<fh330/fh330> ZDB-PUB-130703-13; (notched) barx1<fh330/fh330> ZDB-PUB-130703-13; (notched) barx1<fh331/fh331> ZDB-PUB-130703-13; 1 more
- sufu (suppressor of fused homolog (Drosophila)): (ossified) sufu<tm146d/tm146d> ZDB-PUB-091120-45; (physical object quality) sufu<tm146d/tm146d> ZDB-PUB-091120-45
- foxi1 (forkhead box i1): (decreased size) foxi1<m271/m271> (AB) ZDB-PUB-970210-31; (malformed) foxi1<em1/em1> ZDB-PUB-131121-26
- rbm24a (RNA binding motif protein 24a): (absent) WT + MO1-rbm24a ZDB-PUB-140830-3
- h3-3a (H3.3 histone A): (absent) h3f3a<db1092/db1092> ZDB-PUB-121012-9
- kat2a (lysine acetyltransferase 2A): (decreased size) kat2a<co1007/co1007> (AB) ZDB-PUB-181115-3; (decreased amount) kat2a<co1007/co1007> (AB) ZDB-PUB-181115-3
- tp73 (tumor protein p73): (mislocalised posteriorly) WT + MO1-tp73 ZDB-PUB-050105-1

Phenotype: hyosymplectic cartilage
Bilaterally paired large cartilage that articulates with the chondrocranium dorsally, the opercle posteriorly, and the palatoquadrate cartilage anteriorly.
Identifier: ZFA:0001422
Synonyms: hyomandibular cartilage
Parent terms: is a pharyngeal arch cartilage; part of dorsal hyoid arch
